surstylar long bristle
Drosophila melanogaster, FlyBase phenotype annotations (phenotypic class, or the anatomical structure affected)

Single long bristle at the end of the surstylus. Sometimes there is more than one long bristle per surstylus.

Identifier: FBbt:00004471
Synonyms: clasper long bristle
Parent terms: is a male terminalia sensillum; is a chaeta; part of surstylus

Genes whose perturbation gives this phenotype (2):
- dac (dachshund): dac<3> PMID:11290302
- bi (bifid): bi<omb-282> (dorsal) PMID:10446270
